microRNA set: Highly expressed in Fibroblast heart fetal
Species: Rattus norvegicus
Database: miEAA, Cellular miRNAome Highly expressed mature

microRNAs (11):
- rno-miR-125b-5p
- rno-let-7f-5p
- rno-miR-127-3p
- rno-miR-22-3p
- rno-miR-27a-3p
- rno-let-7c-5p
- rno-miR-21-5p
- rno-miR-100-5p
- rno-miR-99b-5p
- rno-miR-143-3p
- rno-miR-92a-3p
